regulation of cytoplasmic mRNA processing body assembly
Saccharomyces cerevisiae S288C, Gene Ontology annotations

Any process that modulates the rate, frequency, or extent of the aggregation, arrangement and bonding together of proteins and RNA molecules to form a cytoplasmic mRNA processing body.

Identifier: GO:0010603
Parent terms: is a regulation of organelle assembly
Regulates: regulates P-body assembly
Child terms with annotated genes: positive regulation of cytoplasmic mRNA processing body assembly (4); negative regulation of cytoplasmic mRNA processing body assembly (4)
Aspect: biological process
Evidence codes: IDA direct assay; IMP mutant phenotype

Genes annotated directly (3):
- RAS2 (Ras family GTPase RAS2): involved in, IMP (part of cellular response to glucose starvation) PMID:21925385
- BCY1 (cAMP-dependent protein kinase regulatory subunit BCY1): involved in, IMP (part of cellular response to glucose starvation) PMID:21925385
- DHH1 (DExD/H-box ATP-dependent RNA helicase DHH1): involved in, IDA PMID:27692063; IMP PMID:27692063

Further genes annotated to more specific terms (8):
CAF20 CDC39 PKC1 PKH1 PKH2 TPK1 TPK2 TPK3
